Therapeutic Target Database, successful target

Drugs by highest clinical status
Approved: Propylthiouracil (inhibitor)

Function: Plays a role in providing a source of plasma T3 by deiodination of T4 in peripheral tissues such as liver and kidney. Responsible for the deiodination of T4 (3,5,3',5'-tetraiodothyronine) into T3 (3,5,3'-triiodothyronine) and of T3 into T2 (3,3'-diiodothyronine).
EC number: EC 1.21.99.4
Synonyms: Type-I 5'-deiodinase; Type I iodothyronine deiodinase; Type 1 DI; TXDI1; ITDI1; DIOI; 5DI
Gene: DIO1
Target: Iodothyronine deiodinase type I (DIO1)
